acetylcholine transmembrane transporter activity
Macaca mulatta, Gene Ontology annotations

Enables the transfer of acetylcholine from one side of a membrane to the other. Acetylcholine is an acetic acid ester of the organic base choline and functions as a neurotransmitter, released at the synapses of parasympathetic nerves and at neuromuscular junctions.

Identifier: GO:0005277
Parent terms: is a neurotransmitter transmembrane transporter activity; is a acetate ester transmembrane transporter activity
Child terms with annotated genes: acetylcholine:proton antiporter activity (1)
Aspect: molecular function
Evidence codes: IBA biological aspect of ancestor; IEA electronic annotation

Genes annotated directly (3):
- SLC22A1 (solute carrier family 22 member 1): enables, IBA; IEA
- SLC22A2 (solute carrier family 22 member 2): enables, IBA; IEA
- SLC22A4 (solute carrier family 22 member 4): enables, IEA

Further genes annotated to more specific terms (1):
SLC18A3
